microRNA set: Diabetic Retinopathy
Species: Homo sapiens
Database: miEAA, HMDD precursor

microRNAs (22):
hsa-let-7a-5p, hsa-mir-106a, hsa-mir-126, hsa-mir-133b, hsa-mir-145, hsa-mir-146a, hsa-mir-146b, hsa-mir-150, hsa-mir-152, hsa-mir-15a, hsa-mir-195, hsa-mir-200b, hsa-mir-20b, hsa-mir-21, hsa-mir-211, hsa-mir-27b, hsa-mir-28, hsa-mir-29a, hsa-mir-30b, hsa-mir-320a, hsa-mir-34a, hsa-mir-384
